'de novo' cotranslational protein folding (GO:0051083)
Homo sapiens, miEAA, GO Annotations indirect mature

microRNAs (36):
hsa-miR-100-5p hsa-miR-155-5p hsa-miR-16-5p hsa-miR-185-3p hsa-miR-190a-3p hsa-miR-214-5p hsa-miR-218-5p hsa-miR-222-3p hsa-miR-26b-5p hsa-miR-30a-5p hsa-miR-3151-5p hsa-miR-3163 hsa-miR-373-3p hsa-miR-375-3p hsa-miR-383-3p hsa-miR-410-3p hsa-miR-4283 hsa-miR-4447 hsa-miR-4472 hsa-miR-4489 hsa-miR-4633-5p hsa-miR-491-5p hsa-miR-532-5p hsa-miR-548ae-3p hsa-miR-548ah-3p
hsa-miR-548aj-3p hsa-miR-548am-3p hsa-miR-548aq-3p hsa-miR-548j-3p hsa-miR-548x-3p hsa-miR-5582-3p hsa-miR-6083 hsa-miR-6514-3p hsa-miR-6742-5p hsa-miR-6811-3p hsa-miR-7977
